Organism: Homo sapiens
Source: Enrichr library PFOCR Pathways 2023
Set type: genes read from a pathway figure of a published paper
Resource: https://pfocr.wikipathways.org/

Genes (13):
- ARF6 (ARF GTPase 6)
- BCL9 (BCL9 transcription coactivator)
- CD44 (CD44 molecule (IN blood group))
- CDH2 (cadherin 2)
- FZD4 (frizzled class receptor 4)
- LRP5 (LDL receptor related protein 5)
- LRP6 (LDL receptor related protein 6)
- MITF (melanocyte inducing transcription factor)
- PLP2 (proteolipid protein 2)
- ROR2 (ROR family WNT receptor 2)
- SIAH2 (siah E3 ubiquitin protein ligase 2)
- WNT3A (Wnt family member 3A)
- WNT5A (Wnt family member 5A)

Gene list: PMC7402324 F3
Study: PMC7402324
